GOBP_OTOLITH_MINERALIZATION
Mus musculus, MSigDB 2026.2.Mm, GO biological process

otolith mineralization

Exact source: GO:0045299

Members (5):
- Atg4b (autophagy related 4B, cysteine peptidase)
- Atp2b2 (ATPase, Ca++ transporting, plasma membrane 2)
- Oc90 (otoconin 90)
- Otol1 (otolin 1)
- Otop1 (otopetrin 1)
